Organism: Homo sapiens
Source: Harmonizome dataset GeneRIF Biological Term Annotations
Set type: biological term
Association: gene-biological term associations from literature-supported statements describing functions of genes
Measurement: association by literature curation

Genes (23):
IL6 IL1B HBB IGF1 IL10 SIRT1 MTOR NPPB TNFRSF11B AHSG CFTR FOXO3 TNF GHRL NAMPT ICAM1 HMGB1 CRP APOB LEPR LEP RETN THPO

Gene set: malnutrition
Any condition related to a disturbance between proper intake and utilization of nourishment. (Experimental Factor Ontology, EFO_0001069)
